microRNA set: CD68
Species: Homo sapiens
Database: miEAA, miRTarBase mature

microRNAs (18):
hsa-miR-1470, hsa-miR-155-5p, hsa-miR-3163, hsa-miR-4282, hsa-miR-4287, hsa-miR-4469, hsa-miR-4667-3p, hsa-miR-4685-3p, hsa-miR-4713-5p, hsa-miR-4768-5p, hsa-miR-5088-3p, hsa-miR-5571-5p, hsa-miR-629-3p, hsa-miR-6833-3p, hsa-miR-6845-3p, hsa-miR-6867-3p, hsa-miR-6873-3p, hsa-miR-7113-3p
